# Acvr1 (activin A receptor, type 1)

Organism: Mus musculus
Source: TFLink, small- and large-scale evidence

Targets (5):
Col1a2, Foxp3, Klf6, Mycn, Tbx21
